# R7AR

Organism: Caenorhabditis elegans
Source: WormBase anatomy annotations

Male sensory rays, neuron, striated rootlet

Genes expressed here (30):
- arl-13 (ADP-ribosylation factor-like protein 13B): WBPaper00024444
- arl-6 (ADP-ribosylation factor-like protein 6): WBPaper00024444
- bas-1 (Aromatic-L-amino-acid decarboxylase): uncertain, WBPaper00024422
- bbs-5 (BBSome complex member bbs-5): WBPaper00013451
- cat-2 (Biopterin-dependent aromatic amino acid hydroxylase family profile domain-containing protein;Tyrosine 3-monooxygenase): WBPaper00003844
- ceh-13 (Homeobox protein ceh-13): WBPaper00005911
- che-13 (Intraflagellar transport protein che-13): WBPaper00005786
- che-2 (WD_REPEATS_REGION domain-containing protein): WBPaper00003761
- chn-1 (E3 ubiquitin-protein ligase CHIP): uncertain, WBPaper00006537
- daf-25 (Dauer abnormal formation protein 25): WBPaper00037836
- dmd-3 (Doublesex- and mab-3-related transcription factor dmd-3): WBPaper00031953
- eat-20 (Abnormal pharyngeal pumping eat-20): WBPaper00003907
- eff-1 (Protein kinase domain-containing protein): uncertain, WBPaper00005122
- egl-2 (Potassium voltage-gated channel protein eag): uncertain, WBPaper00003771
- hsp-43 (SHSP domain-containing protein): uncertain, WBPaper00004387
- ins-2 (putative insulin-like peptide beta-type 2): WBPaper00004623
- ldb-1 (LIM domain-binding protein 1;LIM interaction domain-containing protein): WBPaper00004360
- lov-1 (Location of vulva defective 1): WBPaper00003680
- mab-20 (Semaphorin-2A): WBPaper00003939
- mab-21 (Protein male abnormal 21): WBPaper00004801
- mab-23 (DM domain-containing protein mab-23): WBPaper00005463
- mab-3 (Protein male abnormal 3): WBPaper00004324
- mec-6 (Mechanosensory abnormality protein 6): WBPaper00005591
- nhr-22 (Nuclear hormone receptor family member nhr-22): uncertain, WBPaper00006194
- osm-5 (Intraflagellar transport protein 88 homolog): WBPaper00004603
- pkd-2 (Polycystin-2): WBPaper00003680; WBPaper00004854; WBPaper00031505
- rcan-1 (Calcipressin-like protein): uncertain, WBPaper00005829
- sop-3 (Mediator complex subunit 1;Mediator of RNA polymerase II transcription subunit 1.1): WBPaper00004616
- unc-130 (Forkhead box protein unc-130): WBPaper00004380
- unc-18 (Acetylcholine regulator unc-18): uncertain, WBPaper00028400

Genes expressed here: WBPaper00024175 (4):
- bbs-1 (BBSome complex member BBS1)
- bbs-2 (BBSome complex member bbs-2)
- bbs-8 (Tetratricopeptide repeat protein 8)
- osm-12 (BBSome complex member bbs-7)

Genes expressed here: uncertain, WBPaper00013489 (13):
aptf-4, hlh-10, cwp-4, cwp-2, srw-140, cwp-1, ceh-48, ces-2, egl-46, twk-9, tbb-4, cwp-3, AH6.3

Genes expressed here: uncertain, WBPaper00024197 (5):
flp-12, flp-17, flp-19, flp-5, flp-6

Identifier: WBbt:0004002
Parent terms: is a R7A; is a post-embryonic cell; part of ray 7 right
